S-methyl-5-thioribose kinase activity
Arabidopsis thaliana, Gene Ontology annotations

Catalysis of the reaction: S-methyl-5-thio-D-ribose + ATP = S-methyl-5-thio-alpha-D-ribose 1-phosphate + ADP + 2 H+.

Identifier: GO:0046522
Synonyms: 5-methylthioribose kinase activity
Parent terms: is a kinase activity; is a phosphotransferase activity, alcohol group as acceptor
Aspect: molecular function
Evidence codes: IBA biological aspect of ancestor; IDA direct assay; IEA electronic annotation; IMP mutant phenotype; ISS sequence or structural similarity

Genes annotated directly (1):
- MTK (S-methyl-5-thioribose kinase): enables, IMP PMID:15557090; IDA PMID:17961230; IEA; IBA; 1 more
